# DNA packaging (GO:0006323)

Organism: Saccharomyces cerevisiae
Source: YeastEnrichr library GO Biological Process 2018
Set type: genes annotated to a Gene Ontology biological process

Genes (16):
APC5 TOF2 HMO1 SCC2 DOC1 HHO1 LRS4 APC9 FOB1 CDC26 ULP2 YCG1 SCC4 SMC2 SMC4 CSM1
